Cell type: Motor neuron, Embryo
Species: Mus musculus
Database: CellMarker 2.0
Cell Ontology: CL:0000100
Papers: MicroRNA governs bistable cell differentiation and lineage segregation via a noncanonical feedback. Molecular systems biology 2021 (PMID 33890404)
Tissue: Embryo
Condition: normal

Marker genes (4):
- Chat (choline O-acetyltransferase): experiment (PMID 33890404)
- Mnx1 (motor neuron and pancreas homeobox 1): experiment (PMID 33890404)
- Slc18a3 (solute carrier family 18 (vesicular monoamine), member 3): experiment (PMID 33890404)
- Slc5a7 (solute carrier family 5 (choline transporter), member 7): experiment (PMID 33890404)
